Organism: Homo sapiens
Source: ChEA3 tissue library, heart
Content: genes co-expressed with the factor in samples of this tissue

Co-expressed genes (300):
SLC12A1, PKHD1, HOXD10, SLC5A8, CCDC198, ELF5, PCDH15, CLDN8, CDH7, HOXB9, PTPRO, FAT2, KCNJ16, TFCP2L1, HOXD9, HOXD4, DACH2, LRRIQ1, FUT9, RPL35AP31, SLC34A1, TSBP1, KCNJ1, RXFP2, CASR,
BMP3, ARMC3, SLC13A1, SIM1, SLC17A1, RP11-577N1.2, RPL21P109, KCNJ15, CLDN16, FBXL21P, NKAIN3, TMEM72, AXDND1, CFAP43, DCHS2, VAV3, RP13-644M16.5, HAO2, NOTCH2, PIK3C2G, ATP6V0A4, HOXD3, BTNL2, CDH16, DNAH7,
CHRNA7, SPAG17, OLFM3, FMN1, CLEC18B, ROBO2, HNF4G, RP11-261B23.2, PAX8, DPP6, AC005588.2, POU3F3, CUBN, SEMA3D, GPC5, ADAMTS16, LHFPL3, ADGRG2, POU3F4, USP17L2, FAT1, HOXA5, DNAH6, TINAG, DACH1,
AC009336.19, SULT1C3, ATRNL1, FAT3, UGT8, NEBL, FREM1, RPL17P19, OCA2, MECOM, CLEC18A, KIAA1210, AC004945.1, IFNK, HOXC4, TXNP6, USP17L11, SCIN, WT1, ZNF663P, RP5-862P8.2, HNRNPH1, MST1L, GRM7, BHMT,
ZNF492, HOXA2, NUP58P1, TAS2R3, HOXD8, PTPRQ, AP000866.1, RP11-86K22.1, DCC, REN, CCDC14, ELAVL4, TSGA10, FRMD1, DDX17, SYTL2, GEMIN8P3, LRRC19, NDST3, TCP11X2, EYA1, SACK1A, PRDX3P3, UNC5C, NTRK2,
NRG3, HEPHL1, OPCML, FAM133CP, TMEM169, BMPR1B, ZNF99, CA10, NEXMIF, DNAH12, RTKN2, MTMR7, TMPRSS4, TMPO, PRSS37, NPHS1, RFX3, PROM2, PDZRN4, TDRD5, NXF2B, TIA1, RP11-173G21.1, HOXD11, DNAH14,
SPEF2, PEG3, HOOK1, SLC3A1, TCP11X1, SETBP1, CENPF, ZNF300, USP17L7, DNAH5, CBLN4, RP11-183E9.2, ANKDD1B, SLC26A7, FRAS1, RP11-744O11.2, HOXC11, GPC3, RPL21P32, WASF1P1, HOXB6, PCDH18, DYNC2H1, AC026348.1, KIF12,
PHACTR2P1, MAGI2, HOXB3, MEST, TAS2R4, ZNF726, MATR3, AKIRIN1P1, TRPM3, EMX2, HNRNPA1P2, NBPF10, NRIP1, HGD, HOXC5, SFPQ, SHANK2, ZNF594, ADGRV1, SYNE2, MTRNR2L11, GFRA1, TOP2A, LRFN5, KLHDC7A,
IPCEF1, AC109631.1, RP11-203P23.2, ZNF736, A1CF, ADAMTS20, HMGA2, COBLL1, LRP6, FAT4, HYDIN2, IMPDH1P11, HYDIN, UTRN, AC006355.3, USP17L22, MBNL3, CCSER1, LRATD1, ANKRD36, UGT3A1, RP11-351I21.7, MNS1, N4BP2, LRRC4C,
AGXT2, HINT2P1, PRKDC, CSMD3, NOTCH2NLA, PRLR, HNRNPA1P29, ZNF84, RP11-144O23.8, CRYBG1, ETNK1, ZNF648, HOXA9, SRRM1P3, MDH1B, CNKSR3, HOXC9, DEFB1, ZNF37BP, ZNF43, HMGB1, CBX5, DICER1, MTND1P32, MBD5,
HNRNPR, TNC, LMX1B, USP17L24, USP17L25, USP17L26, TTC29, CPSF6, MIB1, PPP1R9A, GLYAT, NNAT, MAPK10, SOSTDC1, AC091813.2, MEIS1, SLC38A4, PSMD10P1, SMAD2, RP11-780M14.1, RP11-195E2.1, TMPRSS2, C6orf118, FCRL5, WDR17,
HOXA10, RP4-633I8.3, NOXRED1, ZNF334, XPO1, PTBP3, FZD3, CHRM3, KCNG3, HTR1F, AKAP12, OTUD3, CTNNB1, CNTN5, AC006042.8, TCF12, MTND2P2, SLC15A1, NR2F1, XRCC2, SPICE1, RP11-1264N5.1, ADGRL3, ZBP1, SLCO4C1

Transcription factor: PAX2 (paired box 2)
